Organism: Homo sapiens
Source: Orphanet rare diseases and associated genes

Associated genes (1):
- CENPF (centromere protein F): disease-causing germline mutation(s) (loss of function), PMID:25564561

Disease: Lethal fetal brain malformation-duodenal atresia-bilateral renal hypoplasia syndrome
A rare genetic lethal multiple congenital anomalies/dysmorphic syndrome characterized by mid-gestation lethality and features of a ciliopathy. Clinical manifestations include hydrocephalus, cerebellar vermis hypoplasia, corpus callosum agenesis, duodenal atresia, gastrointestinal malrotation, bilateral renal hypoplasia, and dysmorphic craniofacial features (such as microcephaly, hypertelorism, low-set ears, prominent nose, short columella, cleft palate, micrognathia, and wide mouth).
Identifier: ORPHA:444069
Parent terms: is a Other syndrome with a central nervous system malformation as a major feature; is a Lethal multiple congenital anomalies/dysmorphic syndrome; is a Syndromic renal or urinary tract malformation; is a Genetic syndrome with a central nervous system malformation as a major feature; is a Genetic lethal multiple congenital anomalies/dysmorphic syndrome; is a Renal ciliopathy
